Organism: Homo sapiens
Source: GenCC gene-disease validity submissions

Genes (1):
- SLC4A11 (solute carrier family 4 member 11): strong (autosomal recessive, Labcorp Genetics (formerly Invitae)) PMID:17220209 PMID:17679935; supportive (autosomal recessive, Orphanet) PMID:17220209 PMID:18922146; definitive (autosomal recessive, Natera)

Disease: corneal dystrophy-perceptive deafness syndrome
Identifier: MONDO:0009015
